Organism: Drosophila melanogaster
Source: Alliance of Genome Resources disease annotations
Evidence codes: IEA electronic annotation

Associated genes (1):
- neb (nebbish): implicated via orthology, IEA based on KIF14 (Hsa)

Disease: Meckel syndrome 12
A Meckel syndrome that has material basis in a compound heterozygous mutation in the KIF14 gene on chromosome 1q31.
Identifier: DOID:0061297
Synonyms: LETHAL FETAL CEREBRORENOGENITOURINARY AGENESIS/HYPOPLASIA SYNDROME; Meckel syndrome, type 12; MKS12
Parent terms: is a autosomal recessive disease; is a Meckel syndrome; is a cystic kidney disease; is a Encephalocele
